# phosphoglycerate kinase activity

Organism: Pseudomonas aeruginosa PAO1
Source: Gene Ontology annotations
Aspect: molecular function
Evidence codes: IBA biological aspect of ancestor; IEA electronic annotation

Catalysis of the reaction: 3-phospho-D-glycerate + ATP = 3-phospho-D-glyceroyl phosphate + ADP + H+.

Genes annotated directly (1):
- pgk (phosphoglycerate kinase): enables, IEA; IBA

Identifier: GO:0004618
Parent terms: is a kinase activity; is a phosphotransferase activity, carboxyl group as acceptor
